GAGE12D (Homo sapiens): relations recorded in curated interaction databases

GAGE12D interacts with GMCL1 (IntAct/BioGRID) [PMID 25416956]; GMCL2 (IntAct/BioGRID) [PMID 25416956].